# Niemann-Pick disease, type C1

Organism: Homo sapiens
Source: GenCC gene-disease validity submissions

Genes (1):
- NPC1 (NPC intracellular cholesterol transporter 1): definitive (autosomal recessive, ClinGen) PMID:9211849 PMID:9634529; strong (autosomal recessive, Genomics England PanelApp); strong (autosomal recessive, Labcorp Genetics (formerly Invitae)) PMID:9211850; definitive (autosomal recessive, Laboratory for Molecular Medicine); 3 more

Identifier: MONDO:0009757
